Colorectal Mucinous Adenocarcinoma
Homo sapiens, DisGeNET, all sources

UMLS: C1707439
Class: Neoplastic Process

Score 0.1 to 0.3 (2):
ZBTB20 SLC22A16

Score below 0.1, mostly text-mined (6):
BRAF, CDKN2A, CLDN3, NOTCH1, TP53, H3P10
